GO term: endoplasmic reticulum organization
Species: Dictyostelium discoideum
Database: Gene Ontology annotations
Description: A process that is carried out at the cellular level which results in the assembly, arrangement of constituent parts, or disassembly of the endoplasmic reticulum.
Identifier: GO:0007029
Synonyms: endoplasmic reticulum organisation; ER organisation
Parent terms: is a organelle organization; part of endomembrane system organization
Child terms with annotated genes: endoplasmic reticulum membrane fusion (1); protein insertion into ER membrane (10); endoplasmic reticulum tubular network organization (2); endoplasmic reticulum membrane organization (2)
Aspect: biological process
Evidence codes: IDA direct assay; IMP mutant phenotype

Genes annotated directly (3):
- vmp1 (TMEM49 family protein): acts upstream of or within, IMP PMID:18550798
- ireA (IRE family protein kinase): acts upstream of or within, IMP PMID:29632077
- DDB_G0279823 (hypothetical protein): involved in, IDA PMID:30083282

Further genes annotated to more specific terms (13):
- arsA (arsenite transport subunit A)
- DDB_G0268048 (UPF0172 protein)
- DDB_G0275849 (UPF0139 membrane protein)
- DDB_G0276243 (hypothetical protein)
- DDB_G0277149 (hypothetical protein)
- DDB_G0278773 (major sperm protein domain-containing protein)
- DDB_G0280235 (DUF1682 family protein)
- DDB_G0281815 (DUF410 family protein)
- DDB_G0289961 (transmembrane protein)
- mmgt (TMEM32 family protein)
- tmem111 (DUF850 family protein)
- tmem33 (TMEM33 family protein)
- tmem93 (DUF786 family protein)
